Organism: Homo sapiens
Source: Harmonizome dataset HMDB Metabolites of Enzymes
Set type: metabolite
Association: protein-metabolite associations by manual literature curation
Measurement: association by literature curation

Genes (34):
APOB, PNLIPRP1, LIPF, CPT2, APOA4, LIPA, LIPC, MOGAT2, CES1, MOGAT3, CPT1B, P4HB, CD36, MOGAT1, CEL, MGLL, LIPE, LIPG, PNPLA3, SLC27A1, APOA5, DGAT1, APOE, PLB1, PNLIPRP2,
DGAT2, PNPLA4, LPL, CETP, CPT1A, APOA1, APOC3, MTTP, PNLIP

Set: TG(22:2(13Z,16Z)/20:0/18:4(6Z,9Z,12Z,15Z))
Link: http://www.hmdb.ca/metabolites/HMDB54385
